anion binding
Arabidopsis thaliana, Gene Ontology annotations

Binding to an anion, a charged atom or group of atoms with a net negative charge.

Identifier: GO:0043168
Parent terms: is a ion binding
Child terms with annotated genes: inositol hexakisphosphate binding (8); phosphatidylserine binding (10); ATP binding (1977); GTP binding (257); phosphatidylinositol-3,4,5-trisphosphate binding (3); FMN binding (28); phosphatidylinositol-5-phosphate binding (2); AMP binding (3); GDP binding (4); pyridoxal phosphate binding (89); thiamine pyrophosphate binding (9); phosphopantetheine binding (3); carboxylic acid binding (98); phosphatidylinositol binding (26); phosphate ion binding (1); glutathione binding (19); ADP binding (175); flavin adenine dinucleotide binding (159); phosphatidylinositol-4-phosphate binding (6); phosphatidic acid binding (20); NADP+ binding (3); NADPH binding (7); NAD+ binding (18); acyl-CoA binding (6); phosphatidylglycerol binding (1); ceramide 1-phosphate binding (5); phosphatidylinositol bisphosphate binding (56); quercitrin binding (2)
Aspect: molecular function
Further genes annotated only to more specific terms: 2917
Evidence codes: IEA electronic annotation

Genes annotated directly (1):
- ZWI (kinesin-like calmodulin-binding protein (ZWICHEL)): enables, IEA
